# spermatogenic failure 4

Organism: Rattus norvegicus
Source: Rat Genome Database disease ontology annotations
Evidence codes: ISO sequence orthology

A spermatogenic failure that is characterized by autosomal dominant inheritance of nonobstructive azoospermia caused by meiotic abnormalities that has material basis in mutation in the SYCP3 gene on chromosome 12q23.

Genes annotated directly (3):
- Sycp3 (synaptonemal complex protein 3): ISO from OMIM; ISO from ClinVar PMID:25741868
- Rpl10l (ribosomal protein L10 like): ISO from ClinVar PMID:32111475
- Hfm1 (helicase for meiosis 1): ISO from ClinVar

Identifier: DOID:0070176
Synonyms: Arrest of Spermatogenesis; Azoospermia Due To Perturbations Of Meiosis; Azoospermia With Maturation Arrest; Spermatogenesis arrest; SPERMATOGENESIS MATURATION ARREST; SPGF4
Parent terms: is a autosomal dominant disease; is a spermatogenic failure; is a azoospermia
